# Extracellular vesicles in the crosstalk of cardiac cells

Organism: Homo sapiens
Source: Harmonizome dataset WikiPathways Pathways 2024
Set type: pathway
Association: protein-pathway associations from curated pathways
Measurement: association by literature curation

Genes (19):
BIRC5, CD63, CD81, EGF, EGFR, ETS2, GATA4, HSPB1, IGF1, IL6, KDR, MMP9, PDLIM5, PTEN, SOD1, SORBS2, SPP1, STAT3, TLR4

Link: https://www.wikipathways.org/pathways/WP4300.html
